# corticotropin receptor activity

Organism: Homo sapiens
Source: Gene Ontology annotations
Aspect: molecular function
Evidence codes: IDA direct assay; IEA electronic annotation; ISS sequence or structural similarity; TAS traceable author statement

Combining with corticotropin to initiate a change in cell activity.

Genes annotated directly (5):
- MC1R (melanocortin 1 receptor): enables, IDA (part of adenylate cyclase-activating G protein-coupled receptor signaling pathway; has input GNAS; directly positively regulates G protein activity) PMID:8463333
- MC4R (melanocortin 4 receptor): enables, IDA (part of adenylate cyclase-activating G protein-coupled receptor signaling pathway; has input GNAS) PMID:33858992
- MC2R (melanocortin 2 receptor): enables, IDA (part of adenylate cyclase-activating G protein-coupled receptor signaling pathway; has input GNAS) PMID:1325670; TAS PMID:9175632; IEA
- MC3R (melanocortin 3 receptor): enables, IDA (part of adenylate cyclase-activating G protein-coupled receptor signaling pathway; occurs in plasma membrane; has input GNAS; directly positively regulates G protein activity) PMID:8463333
- MC5R (melanocortin 5 receptor): enables, ISS; IEA

Identifier: GO:0004978
Synonyms: ACTH receptor activity; adrenocorticotropic hormone receptor activity; adrenocorticotropin receptor activity
Parent terms: is a melanocortin receptor activity; is a neuropeptide receptor activity
